# Idiopathic Generalized Epilepsy 14

Organism: Homo sapiens
Source: Rat Genome Database disease ontology annotations
Evidence codes: IAGP association of genotype and phenotype

An idiopathic generalized epilepsy that has material basis in heterozygous mutation in the SLC12A5 on chromosome 20q13.12.

Genes annotated directly (1):
- SLC12A5 (solute carrier family 12 member 5): IAGP from ClinVar; IAGP from ClinVar PMID:17576681; IAGP from ClinVar PMID:24668262; 3 more | susceptibility, IAGP from OMIM

Identifier: DOID:9009306
Synonyms: EIG14
Parent terms: is a Idiopathic Generalized Epilepsy
